RBIS (Homo sapiens): relations recorded in curated interaction databases

RBIS interacts with AP1M1 (BioGRID) [PMID 35831314]; CNPY2 (BioGRID) [PMID 35831314]; DENND2D (BioGRID) [PMID 35831314]; ESRRG (IntAct/BioGRID) [PMID 32296183]; FZR1 (BioGRID) [PMID 33306668]; IPO5 (BioGRID) [PMID 35271311]; LRRK2 (IntAct/BioGRID) [PMID 24510904]; MAPT (IntAct) [PMID 35063084]; MRPL34 (IntAct/BioGRID) [PMID 28514442, 33961781]; MSTO1 (BioGRID) [PMID 35831314]; MYCN (BioGRID) [PMID 35013218]; OXR1 (BioGRID) [PMID 35831314]; PEX14 (BioGRID) [PMID 35271311]; RHOU (BioGRID) [PMID 26598620]; RPS24 (BioGRID) [PMID 34079125]; TAGLN (IntAct) [PMID 32774160]; UBE2O (BioGRID) [PMID 36273042]; YWHAE (BioGRID) [PMID 16260042]; ZRANB1 (BioGRID) [PMID 35944360].